Set: epidermis development (GO:0008544)
Species: Caenorhabditis elegans
Database: WormEnrichr library GO Biological Process GeneRIF Predicted zscore
Set type: genes predicted for the term from their co-expression with genes already linked to it

Genes (200):
T28D6.4, gei-8, cbp-1, chd-3, epi-1, W03G11.4, nhr-119, chts-1, tsp-14, rbc-1, tmc-2, unc-53, sma-1, noah-1, gogo-1, R03H10.2, ajm-1, gck-4, Y75B8A.6, bam-2, gpb-1, dnbp-1, lron-11, rig-3, vab-3,
mrp-1, Y64G10A.7, ZC190.4, noah-2, prmn-1, zoo-1, sup-37, Y65B4BL.1, lrk-1, gldi-9, ptr-19, atgp-1, C11E4.6, rrc-1, cfi-1, myrf-2, lrp-2, ptp-1, dgn-1, magi-1, plx-2, nlr-1, tmem-24, inx-5, ltd-1,
fasn-1, dre-1, T04B8.5, col-76, fmi-1, hum-4, dys-1, frm-3, syd-2, igcm-1, hum-6, set-16, frm-5.1, dlg-1, let-805, mig-10, unc-52, afd-1, C06B8.7, crb-1, sec-16A.2, wdfy-3, Y43F8C.3, kpc-1, clc-8,
chd-7, sax-3, ZK287.1, ebax-1, blmp-1, rga-9, sma-9, jmjd-3.1, unc-33, zfp-1, pan-1, C09F9.2, F53B3.5, cdh-3, plx-1, sup-26, F14B8.5, lin-17, ten-1, fbn-1, rsf-1, ttx-1, cdh-1, lin-59, ttyh-1,
unc-51, K09F5.6, cam-1, dep-1, gfrl-1, ptrn-1, hlb-1, zfh-2, F10G8.8, jac-1, egl-44, acy-3, eps-8, par-1, syg-1, klc-2, rpm-1, ephx-1, tub-2, grdn-1, lrch-1, madd-2, uig-1, dip-2, mig-38,
pry-1, exc-7, fmil-1, unc-82, cst-2, toca-1, cdh-5, ddr-1, hbl-1, C46C2.2, aex-3, apa-2, F25F8.1, unc-73, din-1, eef-1A.2, mig-15, lam-2, tag-278, jph-1, egl-30, vab-10, cdh-9, tol-1, C14B9.2,
grh-1, unc-44, F43B10.1, B0198.3, ptp-3, unc-70, pat-2, unc-5, wdr-62, W01C8.5, slo-1, spc-1, clec-78, attf-4, frm-7, F47G4.4, gap-2, toe-4, syg-2, scd-1, hda-4, egl-19, sym-1, B0353.1, ddr-2,
rig-1, osg-1, unc-68, Y39G10AR.11, mig-6, nhr-41, set-19, tln-1, dex-1, vab-19, shn-1, unc-83, ncam-1, let-526, R09E10.5, alg-1, col-99, F46H5.4, zag-1, D2005.6, fln-2, ldb-1, aat-3, fdgt-1, deb-1
